# nuclear envelope

Organism: Homo sapiens
Source: Harmonizome dataset LOCATE Curated Protein Localization Annotations
Set type: cellular component
Association: protein-cellular component associations from low-throughput or high-throughput protein localization assays
Measurement: association by data aggregation

The double lipid bilayer enclosing the nucleus and separating its contents from the rest of the cytoplasm; includes the intermembrane space, a gap of width 20-40 nm (also called the perinuclear space). (Gene Ontology, GO_0005635)

Genes (90):
AAAS AIF1L AKAP6 AKT1S1 ANLN ATP2A3 ATP5F1B BIK BNIP2 CANX CTSB DDX19A DDX19B DDX5 DNAAF5 DNAJC30 DNASE1 EFTUD2 EMC2 EMD FAM156A FAR1 FYTTD1 GCOM1 GET4
GLE1 HAX1 HNRNPH1 HSD17B12 IFI27 IL4I1 KPNA4 KPNB1 LBR LMNA LMNB1 MGST1 MTMR6 MYADML NARF NDC1 NUP153 NUP188 NUP210 NUP35 NUP37 NUP42 NUP62 NUP88 NUP93
NXF1 NXF2 PLPP7 PNKD POLR2M POM121L9P PPP4R3B PREX2 PRICKLE1 PRPH PSEN2 PSMF1 PTGER3 QARS RACGAP1 RACK1 RANBP2 RPL8 RUSC1 SACM1L SCARA3 SEC13 SFPQ SHISA5 SIGMAR1
SPCS2 SPCS2P4 SREBF1 SRPRA SUMO2 SUN1 SUN2 SYNE2 TMEM43 TMPO TNPO1 TOR1A TPO TRAF3 TTLL5

Link: http://locate.imb.uq.edu.au/searchpages/HumanGO:0005635.shtml
